microRNA set: Sharpin
Species: Mus musculus
Database: miEAA, miRTarBase mature

microRNAs (1):
- mmu-miR-297a-5p
